Organism: Arabidopsis thaliana
Source: Gene Ontology annotations
Aspect: biological process
Evidence codes: IMP mutant phenotype

Genes annotated directly (1):
- CDC2: involved in, IMP PMID:24687979

GO term: symmetric cell division
Cell division in which both daughter cells are of the same type.
Identifier: GO:0098725
Parent terms: is a cell division
